Organism: Mus musculus
Source: miEAA, miRBase Seed family mature

microRNAs (1):
mmu-miR-6969-3p

microRNA set: GUUGUUC
